# rna polymerase core enzyme binding

Organism: Homo sapiens
Source: Harmonizome dataset GO Molecular Function Annotations
Set type: molecular function
Association: gene-molecular function associations from curated gene annotations
Measurement: association by literature curation

Interacting selectively and non-covalently with an RNA polymerase core enzyme, containing a specific subunit composition defined as the core enzyme. (Gene Ontology, GO_0043175)

Genes (22):
WAC, ZNF326, MAF1, ELP4, SMYD2, RPRD1B, ELP2, CDC73, UVSSA, ELP1, ELP3, RECQL5, ERBB2, RTRAF, PCF11, CTR9, AGO1, PAF1, SMYD3, AGO2, CCAR2, SCAF8

Link: http://amigo.geneontology.org/amigo/term/GO:0043175
